Compound: L-HCA
Species: Homo sapiens
Database: Probes & Drugs

Targets (11):
- SLC7A11 (solute carrier family 7 member 11): biochemical pActivity 4.46
- GRIN1 (glutamate ionotropic receptor NMDA type subunit 1): cellular pActivity 5.57
- GRIN3A (glutamate ionotropic receptor NMDA type subunit 3A): cellular pActivity 5.57
- GRM5 (glutamate metabotropic receptor 5): cellular pActivity 4.27
- GRIN2B (glutamate ionotropic receptor NMDA type subunit 2B): cellular pActivity 5.57
- GRIN3B (glutamate ionotropic receptor NMDA type subunit 3B): cellular pActivity 5.57
- GRIN2C (glutamate ionotropic receptor NMDA type subunit 2C): cellular pActivity 5.57
- GRIN2A (glutamate ionotropic receptor NMDA type subunit 2A): cellular pActivity 5.57
- GRM4 (glutamate metabotropic receptor 4): cellular pActivity 4.28
- GRM1 (glutamate metabotropic receptor 1): cellular pActivity 4.06
- GRIN2D (glutamate ionotropic receptor NMDA type subunit 2D): cellular pActivity 5.57
